Glycyrrhiza uralensis: curated Gene Ontology annotations
Source: UniProt-GOA
Evidence codes: EXP inferred from experiment; IDA direct assay; ISS sequence or structural similarity

11-oxo-beta-amyrin catabolic process (biological process, GO:1902382)
- CYP72A154 (11-oxo-beta-amyrin 30-oxidase): involved in, IDA PMID:22128119

glycyrrhetinate biosynthetic process (biological process, GO:1902386)
- CYP72A154: involved in, IDA PMID:22128119

isoflavonoid biosynthetic process (biological process, GO:0009717)
- CYP93C2 (2-hydroxyisoflavanone synthase): involved in, ISS

11-oxo-beta-amyrin 30-oxidase activity (molecular function, GO:0102375)
- CYP72A154: enables, EXP PMID:22128119

beta-amyrin 11-oxidase activity (molecular function, GO:0102289)
- CYP88D6 (Beta-amyrin 11-oxidase): enables, EXP PMID:18779566

oxidoreductase activity, acting on paired donors, with incorporation or reduction of molecular oxygen, NAD(P)H as one donor, and incorporation of one atom of oxygen (molecular function, GO:0016709)
- CYP93C2: enables, ISS
- CYP72A154: enables, IDA PMID:22128119

intracellular membrane-bounded organelle (cellular component, GO:0043231)
- CYP93C2: located in, ISS
